microRNA set: noradrenergic neuron differentiation
Species: Homo sapiens
Database: miEAA, miRPathDB GO Biological process mature

microRNAs (3):
- hsa-miR-212-3p
- hsa-miR-21-3p
- hsa-miR-25-3p
